# Ctdsp1

Organism: Mus musculus
Source: miEAA, NPInter mature

microRNAs (8):
- mmu-miR-491-5p
- mmu-miR-320-3p
- mmu-miR-22-3p
- mmu-miR-124-3p
- mmu-miR-92a-2-5p
- mmu-miR-470-3p
- mmu-miR-2136
- mmu-miR-488-3p
